negative regulation of adherens junction organization
Mus musculus, Gene Ontology annotations

Any process that stops, prevents or reduces the frequency, rate or extent of adherens junction organization.

Identifier: GO:1903392
Synonyms: down regulation of adherens junction assembly and maintenance; down regulation of adherens junction organisation; down regulation of adherens junction organization; down-regulation of adherens junction assembly and maintenance; down-regulation of adherens junction organisation; down-regulation of adherens junction organization
Parent terms: is a negative regulation of cellular component organization; is a regulation of adherens junction organization
Regulates: negatively regulates adherens junction organization
Aspect: biological process
Evidence codes: IEA electronic annotation; ISO sequence orthology

Genes annotated directly (2):
- Bmp6 (bone morphogenetic protein 6): involved in, IEA; ISO
- Vegfa (vascular endothelial growth factor A): involved in, IEA; ISO
